GO term: transdifferentiation
Species: Canis lupus familiaris
Database: Gene Ontology annotations
Description: The conversion of a differentiated cell of one fate into a differentiated cell of another fate without first undergoing cell division or reversion to a more primitive or stem cell-like fate.
Identifier: GO:0060290
Parent terms: is a cell differentiation
Aspect: biological process
Evidence codes: IEA electronic annotation

Genes annotated directly (2):
- CD34 (CD34 molecule): involved in, IEA
- NEUROG3 (neurogenin 3): involved in, IEA
